protein auto-ADP-ribosylation
Bos taurus, Gene Ontology annotations

The ADP-ribosylation by a protein of one or more of its own amino acid residues, or residues on an identical protein.

Identifier: GO:0070213
Synonyms: protein amino acid auto-ADP-ribosylation
Parent terms: is a post-translational protein modification
Aspect: biological process
Evidence codes: IBA biological aspect of ancestor; IEA electronic annotation; ISS sequence or structural similarity

Genes annotated directly (4):
- TIPARP (TCDD inducible poly(ADP-ribose) polymerase): involved in, IBA
- PARP11 (poly(ADP-ribose) polymerase family member 11): involved in, IBA; IEA
- PARP1 (poly(ADP-ribose) polymerase 1): involved in, ISS
- PARP12 (poly(ADP-ribose) polymerase family member 12): involved in, IBA; IEA

Genes annotated directly: involved in, IEA (5):
PARP10, PARP16, PARP2, PARP6, TNKS2
